Organism: Sus scrofa
Source: Gene Ontology annotations
Aspect: biological process
Evidence codes: IBA biological aspect of ancestor; IEA electronic annotation

Genes annotated directly (3):
- TMEM108 (transmembrane protein 108): involved in, IBA; IEA
- LLPH (LLP homolog, long-term synaptic facilitation factor): involved in, IBA; IEA
- CDKL3 (cyclin dependent kinase like 3): involved in, IBA

GO term: dendrite extension
Long distance growth of a single dendrite involved in cellular development.
Identifier: GO:0097484
Parent terms: is a neuron projection extension
